Gene list: Norovirus Hu/GII.4/CHDC4871/1977/US full_polyprotein 1..1699
Species: Homo sapiens
Database: Enrichr library Virus-Host PPI P-HIPSTer 2020
Set type: human proteins that interact, or are predicted to interact, with a virus or viral protein
Resource: http://phipster.org/

Genes (50):
FN1 STAT1 HSP90AA1 TRIB3 CBX5 CUL3 TK1 STAT3 MSN TERF1 CSNK2A1 VCAM1 YWHAB CTNNB1 FASLG DIAPH1 SUMO2 YWHAZ TRAF2 SFN HSP90AB1 ABL1 GRB2 CD8A VCP
EVL VARS1 YWHAE BRCA1 ESR1 EZR APP YWHAG TAP2 EP300 ATM BAG3 CUL1 TUBA1A TERF2 SRPK2 NPM1 PLEC ELAVL1 YWHAQ TP53 LILRB1 YWHAH SQSTM1 SRC
